# NONHSAG009993

Organism: Homo sapiens
Source: miEAA, NPInter mature

microRNAs (2):
hsa-miR-29b-2-5p, hsa-miR-29a-5p
